Organism: Mus musculus
Source: Enrichr library ChEA 2022
Set type: target genes near binding peaks of a transcription factor in ChIP experiments
Resource: https://maayanlab.cloud/chea3/

Genes (151):
Abcb8, Actr3, Afmid, Aifm1, Anks3, Ap3m1, Apbb2, Apof, Por, Arsa, Arx, Atf3, Atg7, Atp8b3, Bcl9, Caps2, Cct3, Cd5l, Cdc42ep3, Cdyl, Chic2, Chmp5, Cited1, Cited2, Cmtm8,
Cndp2, Cnot8, Cntnap2, Coasy, Crh, Crtc3, Dhrs7, Dnajc10, Dtx3, Dync1li1, Efnb3, Ehmt2, Eif4enif1, Ell, Emx2, Ephb1, Epor, Eps15, Exosc2, Ext2, Extl1, Fbxl12, Fkbp14, Foxj2, Foxk1,
FUT10, G3bp2, Galr1, Gclc, Gdpd5, Ghdc, Gli1, Gpc6, Grb7, Hyal2, Ints10, Ints4, Itga3, Itgb1bp1, Kcnj4, Kcnk3, Kdelr3, Kdg4, Klf5, Klf7, Krt19, Lamb2, Lima1, Lnpep, Lnx2,
Lsm8, Mgat5, Mical2, Minpp1, Mmp17, Mnt, Mrpl52, Mtpn, Muc20, Ncam1, Ndel1, Nedd4l, Nfatc1, Nfatc4, Nfkbiz, Nipsnap1, Notch3, Osbpl3, Osbpl5, Paox, Pcdhgb1, Pde8a, Pfkfb2, Pigm, Pigv,
Plcg2, Plekhm1, Prdm16, Mbp, Prpf3, Prpf4, Psma6, Ptma, Ptpn3, Rab5b, Rap2a, Rap2b, Rbm26, Rce1, Rnase4, Rtbdn, Rtkn, Scamp1, Sema6a, Sfxn5, Shmt1, Siah2, Slc12a7, Smarcd2, Snrpd2,
Sos1, Spred2, Spry1, Ssrp1, Swap70, Syt7, Tagln2, Tle3, Tm9sf2, Trim31, Tspan31, Tufm, Ubap1, Ubc, Unc5a, Usp2, Usp3, Usp48, Wdr74, Wwox, Xbp1, Zbtb7b, Zcchc14, Zfand2b, Zmiz1,
Zswim1

Set: ETS2 20176728 ChIP-ChIP TROPHOBLAST STEM CELLS Mouse
Study: PMID:20176728
